# Zollinger-Ellison syndrome

Organism: Homo sapiens
Source: Enrichr library Rare Diseases AutoRIF Gene Lists
Set type: genes associated with a disease
Resource: https://amp.pharm.mssm.edu/geneshot/

Genes (101):
ABO, ADO, AGA, APP, ATP4A, AVP, BACH2, BAD, BCL2, BID, BOK, BOLL, BRAF, BSG, CA2, CBLIF, CCK, CD44, CDKN1B, CDKN2A, CEACAM5, CFP, CGA, CHGA, CRH,
CTNS, CYP11B1, CYP2C19, EGF, EGFR, ERAP2, ERBB2, ESD, FAP, FEV, FGF2, GAN, GDA, GIP, GLA, GPT, GRP, GSDMB, HDC, HGD, HGF, HP, IGF1R, IK, IL10,
INS, INSL5, IPMK, ITCH, KIT, KRAS, KRT7, KY, LARS1, LAT, MAL, MED1, MEN1, MKI67, MMP9, MSC, MSN, MTOR, MUTYH, MYC, NF1, NOD2, NODAL, NPY, NTS,
OAT, OTC, PCNA, PGC, PGF, PIP, POMC, PRL, PROX1, PTGS2, PTH, PTS, PYGM, RHO, SEC16A, SMS, SRI, SST, STAR, STS, TG, TNF, TRH, TYR, VHL,
VIP
